# purine nucleobase biosynthetic process

Organism: Sus scrofa
Source: Gene Ontology annotations
Aspect: biological process
Evidence codes: IEA electronic annotation

The chemical reactions and pathways resulting in the formation of purine nucleobases, one of the two classes of nitrogen-containing ring compounds found in DNA and RNA, which include adenine and guanine.

Genes annotated directly (2):
- GART (phosphoribosylglycinamide formyltransferase, phosphoribosylglycinamide synthetase, phosphoribosylaminoimidazole synthetase): involved in, IEA
- PPAT (phosphoribosyl pyrophosphate amidotransferase): involved in, IEA

Further genes annotated to more specific terms (3):
APRT, HPRT1, PRPS1

Identifier: GO:0009113
Synonyms: purine base anabolism; purine base biosynthesis; purine base biosynthetic process; purine base formation; purine base synthesis
Parent terms: is a purine nucleobase metabolic process; is a nucleobase biosynthetic process; is a purine-containing compound biosynthetic process
Child terms with annotated genes: purine nucleobase salvage (2); adenine biosynthetic process (2); guanine biosynthetic process (1); hypoxanthine biosynthetic process (2)
